croup
Homo sapiens, Harmonizome dataset DISEASES Text-mining Gene-Disease Association Evidence Scores

A respiratory system infectious disease that involves inflammation, edema, and subsequent obstruction of the larynx, trachea, and bronchi. The disease is caused by viruses, bacteria, allergies and inhaled irritants. It is marked by episodes of difficult breathing and hoarse metallic cough in infants and young children. Croup is caused by parainfluenza virus (types 1 and 2), Influenza A and B viruses, Measles virus, adenovirus, respiratory syncytial virus, Staphylococcus and Streptococcus. (Human Disease Ontology, DOID_9395)

Set type: disease
Association: gene-disease associations from automated text-mining of biomedical literature
Measurement: association by text-mining

Genes (49):
LCORL, ZNF83, ZNF17, CLNK, NCAPG, MX2, ZFAT, FOXD2, IYD, BET1, ATP6AP1, SIX2, CACNA1H, CLCN2, RFC1, MX1, WDFY2, CIITA, ID3, CD79A, EMP1, BCS1L, MIR223, CRP, RICTOR,
SERPINA6, NEFH, LAX1, CXCL11, STAT1, EEF2, IFNA17, MIR146A, ASPSCR1, NDUFS4, TPH1, ETV6, FOXP2, CCL4, HLA-B, PER2, SERPING1, IL10, IL13, FBXL20, MS4A2, CXCL9, PER1, CCL5
